Organism: Mus musculus
Source: miEAA, GO Annotations indirect mature

microRNAs (17):
- mmu-miR-1894-5p
- mmu-miR-503-5p
- mmu-miR-326-3p
- mmu-miR-340-5p
- mmu-miR-19b-3p
- mmu-miR-760-5p
- mmu-miR-122-5p
- mmu-miR-3971
- mmu-miR-15a-5p
- mmu-miR-3473c
- mmu-miR-34b-3p
- mmu-miR-125b-1-3p
- mmu-miR-26a-5p
- mmu-miR-324-3p
- mmu-let-7b-5p
- mmu-miR-27a-3p
- mmu-miR-330-5p

microRNA set: atrioventricular node cell development (GO:0060928)
